Organism: Rattus norvegicus
Source: Alliance of Genome Resources disease annotations
Evidence codes: IEA electronic annotation

Associated genes (12):
- Cast (calpastatin): implicated via orthology, IEA based on CAST (Hsa)
- Cat (catalase): marker via orthology, IEA based on CAT (Hsa)
- Cd36 (CD36 molecule): implicated via orthology, IEA based on CD36 (Hsa)
- Cd40 (CD40 molecule): implicated via orthology, IEA based on CD40 (Hsa)
- Cd40lg (CD40 ligand): marker via orthology, IEA based on CD40LG (Hsa)
- Il2 (interleukin 2): implicated via orthology, IEA based on IL2 (Hsa)
- Mbl2 (mannose binding lectin 2): marker via orthology, IEA based on MBL2 (Hsa)
- RT1-B (RT1 class II, locus B): implicated via orthology, IEA based on HLA-DQB1 (Hsa)
- RT1-Ba (RT1 class II, locus Ba): implicated via orthology, IEA based on HLA-DQA1 (Hsa)
- RT1-Bb (RT1 class II, locus Bb): implicated via orthology, IEA based on HLA-DQB1 (Hsa)
- RT1-Db1 (RT1 class II, locus Db1): implicated via orthology, IEA based on HLA-DRB1 (Hsa)
- RT1-Db2 (RT1 class II, locus Db2): implicated via orthology, IEA based on HLA-DRB1 (Hsa)

Further genes annotated to more specific terms (7):
- Dsg3 (desmoglein 3)
- Atp2b2 (ATPase plasma membrane Ca2+ transporting 2)
- Atp2b3 (ATPase plasma membrane Ca2+ transporting 3)
- Atp2c1 (ATPase secretory pathway Ca2+ transporting 1)
- Atp2c2 (ATPase secretory pathway Ca2+ transporting 2)
- Atp2b1 (ATPase plasma membrane Ca2+ transporting 1)
- Atp2b4 (ATPase plasma membrane Ca2+ transporting 4)

Disease: pemphigus
An autoimmune disease of skin and connective tissue that is characterized by blistering of the outer layer of the skin and mucous membranes (mouth, nose, throat, eyes, and genitals), causing lesions and blisters that are easily ruptured.
Identifier: DOID:9182
Parent terms: is a autoimmune disease of skin and connective tissue; is a bullous skin disease
Child terms with annotated genes: Hailey-Hailey disease (6); pemphigus vulgaris (3)
